Dysosteosclerosis
Rattus norvegicus, Rat Genome Database disease ontology annotations

Identifier: DOID:9006667
Parent terms: is a osteosclerosis
Child terms with annotated genes: BRAIN ABNORMALITIES, NEURODEGENERATION, AND DYSOSTEOSCLEROSIS (1)
Evidence codes: ISO sequence orthology

Genes annotated directly (1):
- Tcirg1 (T-cell immune regulator 1, ATPase H+ transporting V0 subunit A3): ISO from ClinVar PMID:25741868

Further genes annotated to more specific terms (1):
Csf1r
